Streptomyces rimosus: curated Gene Ontology annotations
Source: UniProt-GOA
Evidence codes: EXP inferred from experiment; IDA direct assay

anhydrotetracycline monooxygenase activity (molecular function, GO:0047670)
- otcC (Anhydrotetracycline monooxygenase): enables, EXP PMID:16148009

carboxylesterase activity (molecular function, GO:0106435)
- Q93MW7 (Lipase): enables, IDA PMID:20931591

glycerophospholipase activity (molecular function, GO:0004620)
- Q93MW7: enables, IDA PMID:20931591

long-chain fatty acyl-CoA hydrolase activity (molecular function, GO:0052816)
- Q93MW7: enables, IDA PMID:20931591

triacylglycerol lipase activity (molecular function, GO:0004806)
- Q93MW7: enables, IDA PMID:20931591
